Organism: Homo sapiens
Source: MSigDB 2026.2.Hs, Human Phenotype Ontology

Members (8):
ACOX1, EXTL3, GFM2, INPP4A, IQSEC2, RNU2-2, SH2B1, TRIM8

Gene set: HP_NO_SOCIAL_INTERACTION
No social interaction. Lack of intentional participation in interactions with another person. []
Exact source: HP:0008763
